# mesothoracic segment anterior compartment

Organism: Drosophila melanogaster
Source: FlyBase phenotype annotations (phenotypic class, or the anatomical structure affected)

Any embryonic segment anterior compartment (FBbt:00111533) that is part of some mesothoracic segment (FBbt:00000018).

Genes whose perturbation gives this phenotype (1):
- Ubx (Ultrabithorax): Ubx<Ia.hs> PMID:7911774

Identifier: FBbt:00007634
Parent terms: is a embryonic segment anterior compartment; part of mesothoracic segment; part of parasegment 4
